non-canonical NF-kappaB signal transduction
Xenopus laevis, Gene Ontology annotations

An intracellular signaling cassette characterized by the NIK-dependent processing and activation of NF-kappaB. Begins with activation of the NF-kappaB-inducing kinase (NIK), which in turn phosphorylates and activates IkappaB kinase alpha (IKKalpha). IKKalpha phosphorylates the NF-kappa B2 protein (p100) leading to p100 processing and release of an active NF-kappaB (p52). The non-canonical NF-kappaB signaling pathway is generally activated by ligands of the TNF receptor superfamily, including lymphotoxin beta (LTB), CD40, OX40, RANK, TWEAK and B cell-activating factor (BAFF).

Identifier: GO:0038061
Synonyms: NIK-IKK kinase cascade; NIK-IKK signaling pathway; NIK-IKK-alpha cascade; NIK/NF-kappaB cascade; NIK/NF-kappaB signal transduction; NIK/NF-kappaB signaling
Parent terms: is a intracellular signaling cassette
Child terms with annotated genes: activation of NF-kappaB-inducing kinase activity (3)
Aspect: biological process
Evidence codes: IEA electronic annotation

Genes annotated directly (2):
- map3k14.L (mitogen-activated protein kinase kinase kinase 14 L homeolog): acts upstream of or within, IEA
- map3k14.S (mitogen-activated protein kinase kinase kinase 14 S homeolog): acts upstream of or within, IEA

Further genes annotated to more specific terms (3):
traf6.L traf6.S tifa.S
